Organism: Homo sapiens
Source: miEAA, GO Annotations indirect mature

microRNAs (34):
- hsa-miR-32-3p
- hsa-miR-625-5p
- hsa-miR-6787-3p
- hsa-miR-6876-5p
- hsa-miR-128-3p
- hsa-miR-615-3p
- hsa-miR-3681-3p
- hsa-miR-195-3p
- hsa-miR-16-2-3p
- hsa-miR-216a-3p
- hsa-miR-4476
- hsa-miR-7-5p
- hsa-miR-4477a
- hsa-miR-513a-5p
- hsa-miR-21-5p
- hsa-miR-4781-5p
- hsa-miR-338-5p
- hsa-miR-193a-3p
- hsa-miR-5007-5p
- hsa-miR-766-5p
- hsa-miR-126-5p
- hsa-miR-4678
- hsa-miR-320a-3p
- hsa-miR-124-3p
- hsa-miR-27a-3p
- hsa-miR-16-5p
- hsa-miR-4438
- hsa-miR-4695-3p
- hsa-miR-4795-3p
- hsa-miR-665
- hsa-miR-193b-3p
- hsa-miR-3156-5p
- hsa-miR-4733-5p
- hsa-miR-27b-3p

microRNA set: mitochondrial outer membrane permeabilization involved in programmed cell death (GO:1902686)
